stomach fundus glandular mucous membrane
Mus musculus, Alliance of Genome Resources curated wild-type expression

Identifier: EMAPA:18284
Parent terms: part of stomach fundus
Aspect: anatomical structure

Genes expressed here (7):
- Wdr31 (WD repeat domain 31): (TS23, RNA in situ) PMID:21267068
- Rbm48 (RNA binding motif protein 48): (TS23, RNA in situ) PMID:21267068
- Add3 (adducin 3): (TS23, RNA in situ) PMID:21267068
- Arf4 (ARF GTPase 4): (TS23, RNA in situ) PMID:21267068
- Trim24 (tripartite motif-containing 24): (TS26, RNA in situ) PMID:10525195
- Vasn (vasorin): (TS25, knock-in reporter) PMID:22426063
- Liph (lipase H): (TS23, RNA in situ) PMID:21267068
